# GO0004721 phosphoprotein phosphatase activity

Organism: Mus musculus
Source: miEAA, miRWalk GO mature

microRNAs (38):
mmu-miR-297a-5p mmu-miR-190a-5p mmu-miR-205-5p mmu-miR-219a-5p mmu-miR-30e-5p mmu-miR-181b-5p mmu-miR-19b-3p mmu-miR-541-5p mmu-miR-17-5p mmu-miR-26a-5p mmu-miR-301b-3p mmu-miR-7b-5p mmu-miR-451a mmu-let-7b-5p mmu-miR-486a-5p mmu-miR-101a-3p mmu-miR-15a-5p mmu-miR-324-3p mmu-miR-9-5p mmu-miR-362-5p mmu-miR-340-5p mmu-miR-140-5p mmu-miR-149-5p mmu-miR-758-3p mmu-miR-214-3p
mmu-miR-425-5p mmu-miR-18a-5p mmu-miR-29b-3p mmu-miR-223-3p mmu-miR-21a-5p mmu-miR-24-3p mmu-miR-216a-5p mmu-miR-34b-5p mmu-miR-181a-5p mmu-miR-20a-5p mmu-miR-136-5p mmu-miR-124-3p mmu-miR-217-5p
